Organism: Homo sapiens
Source: Gene Ontology annotations
Aspect: molecular function
Evidence codes: EXP inferred from experiment; IDA direct assay; IEA electronic annotation

Genes annotated directly (1):
- TRNT1: enables, IDA PMID:11504732; EXP PMID:25193871; EXP PMID:25640237; IDA PMID:25652405; 6 more

Complexes and other annotated entities (1):
- Mitochondrial CCA tRNA nucleotidyltransferase 1 complex: enables, IDA PMID:38824131

GO term: CCA tRNA nucleotidyltransferase activity
Catalysis of the reaction: a tRNA precursor + ATP + 2 CTP = a tRNA with a 3' CCA end + 3 diphosphate.
Identifier: GO:0004810
Parent terms: is a cytidylyltransferase activity; is a catalytic activity, acting on a tRNA
